Gene set: MRPL22
Species: Homo sapiens
Database: Harmonizome dataset Pathway Commons Protein-Protein Interactions
Description: mitochondrial ribosomal protein L22. Mammalian mitochondrial ribosomal proteins are encoded by nuclear genes and help in protein synthesis within the mitochondrion. Mitochondrial ribosomes (mitoribosomes) consist of a small 28S subunit and a large 39S subunit. They have an estimated 75% protein to rRNA composition compared to prokaryotic ribosomes, where this ratio is reversed. Another difference between mammalian mitoribosomes and prokaryotic ribosomes is that the latter contain a 5S rRNA. Among different species, the proteins comprising the mitoribosome differ greatly in sequence, and sometimes in biochemical properties, which prevents easy recognition by sequence homology. This gene encodes a 39S subunit protein that belongs to the L22 ribosomal protein family. A pseudogene corresponding to this gene is found on chromosome 4q. Two transcript variants encoding different isoforms have been found for this gene. [provided by RefSeq, Jul 2008] (NCBI Entrez Gene Database, 29093)
Link: http://www.ncbi.nlm.nih.gov/gene/29093
Set type: interacting protein
Association: protein-protein associations from low-throughput or high-throughput protein-protein interaction data
Measurement: association by data aggregation

Genes (450):
AARS2, AASS, ABCB7, ACAD9, ACADVL, ACOT11, ACOT9, AFG3L2, AGK, AIFM1, ALDH18A1, ALDH1B1, ALDH1L2, ALDH2, ALYREF, AP2M1, APOE, ASPH, ATAD3A, ATAD3B, ATP5F1A, ATP5F1B, ATP5F1C, ATP5MG, ATP5PB,
ATP5PD, BDH2, BOLA2, BTF3L4, BYSL, C19orf53, C1QBP, CAPRIN1, CCDC59, CDC5L, CELF1, CENPV, CHCHD1, CIRBP, CLPX, CLU, CMAS, CNBP, COQ8A, COX4I1, CPSF6, CPSF7, CPT2, CSTF2, DAP3,
DBT, DDX1, DDX17, DDX18, DDX21, DDX28, DDX3X, DDX5, DDX6, DHX30, DHX9, DIAPH1, DLD, DMAC2L, DNAJA3, DNAJC9, DUS3L, ECH1, ECI1, EEF1B2, EFTUD2, EIF2AK2, EIF2S1, EIF2S2, EIF2S3,
EIF4A3, EIF5B, ELAVL1, ERAL1, ERI1, ERLIN2, ESRP2, ETFA, EWSR1, FAM162A, FARS2, FASTKD1, FASTKD2, FBL, FLAD1, FUBP1, FUBP3, FUS, G3BP1, G3BP2, GADD45GIP1, GFER, GLDC, GLP1R, GLUD1,
GRB7, GRPEL1, GRSF1, GRWD1, GTPBP10, H1-0, H1-10, H4C6, HADHA, HARS2, HDHD5, HDLBP, HEXIM1, HIKESHI, HK1, HNF4A, HNRNPA0, HNRNPA1, HNRNPA3, HNRNPAB, HNRNPD, HNRNPDL, HNRNPF, HNRNPH1, HNRNPH2,
HNRNPH3, HNRNPM, HNRNPR, HNRNPU, HSD17B10, HSPA1B, HSPA8, HSPA9, HSPD1, IGF2BP1, IGF2BP2, IGF2BP3, ILF2, ILF3, IMMT, IMP3, ISCA1, KARS1, KHSRP, KIFBP, LAMTOR3, LETM1, LIN28B, LONP1, LRPPRC,
LRRC59, LSM14B, LSM2, LUC7L, LUC7L2, LUC7L3, MALSU1, MAP4, MARCKSL1, MARK2, MCAT, MCCC2, MCU, MDP1, ME2, METTL16, METTL17, MIEN1, MMAB, MMUT, MOGS, MORF4L2, MOV10, MPG, MPHOSPH10,
MPV17, MRM1, MRM3, MRPL1, MRPL10, MRPL11, MRPL12, MRPL13, MRPL14, MRPL15, MRPL16, MRPL17, MRPL18, MRPL19, MRPL2, MRPL20, MRPL21, MRPL23, MRPL24, MRPL27, MRPL28, MRPL3, MRPL32, MRPL37, MRPL38,
MRPL39, MRPL4, MRPL40, MRPL41, MRPL43, MRPL44, MRPL45, MRPL46, MRPL47, MRPL48, MRPL49, MRPL50, MRPL51, MRPL54, MRPL55, MRPL58, MRPL9, MRPS10, MRPS11, MRPS14, MRPS15, MRPS16, MRPS17, MRPS18A, MRPS18B,
MRPS2, MRPS21, MRPS22, MRPS23, MRPS24, MRPS25, MRPS26, MRPS27, MRPS28, MRPS30, MRPS31, MRPS34, MRPS35, MRPS5, MRPS6, MRPS7, MRPS9, MRRF, MTG1, MTIF2, MTIF3, MTPAP, MTRES1, MYBBP1A, MYO18A,
NDUFA13, NDUFA9, NDUFAF3, NDUFB4, NDUFB8, NDUFS1, NDUFS2, NDUFS3, NDUFS8, NDUFV1, NGRN, NIPSNAP1, NME4, NOA1, NONO, NOP9, NRDC, NSUN2, NSUN4, NT5C, NUCLEOLIN, NUDT21, NXF1, OAT, OXA1L,
OXR1, PABPN1, PARP4, PARS2, PCCB, PDK3, PEG10, PES1, PGAM5, PHB1, PHB2, PLRG1, PMPCA, PMPCB, PNPT1, POLDIP2, POLDIP3, POLR1C, POLR2E, POLR3A, POLR3C, POLRMT, PRDX4, PRDX5, PRMT1,
PRORP, PRPF19, PRPF31, PTBP1, PTCD1, PTCD3, PUS1, PUSL1, PYCR2, RABGGTB, RAMAC, RARS2, RBFA, RBM10, RBM14, RBM39, RBMX, RCC1L, RNMT, RPL17, RPL19, RPL22, RPL23, RPL23A, RPL24,
RPL26, RPL26L1, RPL27A, RPL3, RPL31, RPL32, RPL35, RPL38, RPL8, RPS10, RPS11, RPS13, RPS14, RPS15, RPS15A, RPS18, RPS2, RPS23, RPS24, RPS25, RPS26, RPS29, RPS3, RPS3A, RPS4X,
RPS4Y1, RPS6, RPS7, RPS8, RPS9, RPUSD2, RPUSD3, RPUSD4, RTCA, RTCB, RTRAF, SARS2, SART1, SDHA, SF3B2, SFPQ, SFXN1, SGPL1, SHMT2, SLC25A1, SLC25A10, SLC25A11, SLC25A12, SLC25A13, SLC25A18,
SLC25A3, SLC25A4, SLC25A5, SLC25A6, SLIRP, SNCA, SNRNP200, SNRPD3, SPATS2L, SRP14, SRP9, SRSF1, SRSF2, SRSF3, SRSF4, SRSF5, SRSF6, SRSF7, SSB, SSBP1, STAU1, STOML2, STRBP, SUCLA2, SUCLG1,
SUCLG2, SUGT1, SULT1A2, SUPV3L1, SYNCRIP, TARDBP, TARS2, TEFM, TFAM, TFB1M, TFB2M, TFPI, THNSL1, TIMM21, TMEM214, TMLHE, TOP1, TRAP1, TRIM56, TRMT10C, TRMT2A, TRUB2, TSFM, TSLIG1, TSLIG2,
TSLIG3A, TSLIG3B, TSLIG3C, TUFM, TWNK, U2AF2, UBC, UFM1, UQCRC1, UQCRC2, UQCRFS1, USP10, USP39, VARS2, VDAC1, VDAC3, XRCC5, XRCC6, XRN2, YARS2, YBX1, YME1L1, ZC3HAV1, ZFP91, ZNF787
